PD226319
Homo sapiens, Probes & Drugs

Targets (9):
- ALDH1A1 (aldehyde dehydrogenase 1 family member A1): biochemical pActivity 5.75
- GAA (alpha glucosidase): biochemical pActivity 6.05
- HPGD (15-hydroxyprostaglandin dehydrogenase): biochemical pActivity 4.4
- HTT (huntingtin): biochemical pActivity 5.15
- KDM4E (lysine demethylase 4E): biochemical pActivity 4.55
- LMNA (lamin A/C): biochemical pActivity 5.45
- MAPT (microtubule associated protein tau): biochemical pActivity 5.5
- NPSR1 (neuropeptide S receptor 1): biochemical pActivity 4.6
- NTSR1 (neurotensin receptor 1): biochemical pActivity 5.01
